Disease: branchiootorenal syndrome 1
Species: Mus musculus
Database: Alliance of Genome Resources disease annotations
Description: A branchiootorenal syndrome that has material basis in heterozygous mutation in the EYA1 gene on chromosome 8q13.3.
Identifier: DOID:0111423
Synonyms: BOR1
Parent terms: is a branchiootorenal syndrome
Evidence codes: IEA electronic annotation

Associated genes (1):
- Eya1 (EYA transcriptional coactivator and phosphatase 1): implicated via orthology, IEA based on EYA1 (Hsa)
